GO0032927 positive regulation of activin receptor signaling pathway
Homo sapiens, miEAA, miRWalk GO mature

microRNAs (25):
- hsa-let-7a-5p
- hsa-let-7c-5p
- hsa-miR-101-3p
- hsa-miR-103a-3p
- hsa-miR-10a-5p
- hsa-miR-122-5p
- hsa-miR-124-3p
- hsa-miR-140-3p
- hsa-miR-141-3p
- hsa-miR-15a-5p
- hsa-miR-16-5p
- hsa-miR-182-5p
- hsa-miR-186-5p
- hsa-miR-192-5p
- hsa-miR-194-5p
- hsa-miR-197-3p
- hsa-miR-200c-3p
- hsa-miR-210-3p
- hsa-miR-215-5p
- hsa-miR-24-3p
- hsa-miR-26b-5p
- hsa-miR-320a-3p
- hsa-miR-335-5p
- hsa-miR-7-5p
- hsa-miR-99a-5p
